# Slow-growing hair

Organism: Homo sapiens
Source: Enrichr library DisGeNET
Set type: genes associated with a disease
Resource: https://www.disgenet.org

Genes (30):
- DSG4 (desmoglein 4)
- KRT83 (keratin 83)
- EDARADD (EDAR associated via death domain)
- KRT74 (keratin 74)
- KRT25 (keratin 25)
- RNF113A (ring finger protein 113A)
- KRT81 (keratin 81)
- SMARCB1 (SWI/SNF related BAF chromatin remodeling complex subunit B1)
- KRAS (KRas proto-oncogene, GTPase)
- ARID1B (AT-rich interaction domain 1B)
- ARID2 (AT-rich interaction domain 2)
- LPAR6 (lysophosphatidic acid receptor 6)
- KRT86 (keratin 86)
- BRAF (B-Raf proto-oncogene, serine/threonine kinase)
- IFT122 (intraflagellar transport 122)
- GJA1 (gap junction protein alpha 1)
- EDAR (ectodysplasin A receptor)
- GJB6 (gap junction protein beta 6)
- TRPS1 (transcriptional repressor GATA binding 1)
- MAP2K2 (mitogen-activated protein kinase kinase 2)
- PPP1CB (protein phosphatase 1 catalytic subunit beta)
- TP63 (tumor protein p63)
- SMARCA4 (SWI/SNF related BAF chromatin remodeling complex subunit ATPase 4)
- MAP2K1 (mitogen-activated protein kinase kinase 1)
- KRT71 (keratin 71)
- ARID1A (AT-rich interaction domain 1A)
- SMARCE1 (SWI/SNF related BAF chromatin remodeling complex subunit E1)
- GTF2E2 (general transcription factor IIE subunit 2)
- SOX11 (SRY-box transcription factor 11)
- LIPH (lipase H)
